Organism: Gallus gallus
Source: Gene Ontology annotations
Aspect: cellular component
Evidence codes: IEA electronic annotation

Genes annotated directly (1):
- TRAF2 (TNF receptor associated factor 2): part of, IEA

GO term: TRAF2-GSTP1 complex
A protein complex comprising tumor necrosis factor (TNF) receptor-associated factor 2 (TRAF2) and glutathione S-transferase pi 1 (GSTP1). This complex is thought to disrupt the TNF signaling cascade, thus down-regulating inflammatory responses.
Identifier: GO:0097057
Parent terms: is a protein-containing complex
